GO term: trehalose catabolic process
Species: Mus musculus
Database: Gene Ontology annotations
Description: The chemical reactions and pathways resulting in the breakdown of trehalose, a disaccharide that consists of two molecules of glucose and is isomeric with sucrose.
Identifier: GO:0005993
Synonyms: mycose catabolic process; mycose catabolism; mykose catabolic process; mykose catabolism; trehalose breakdown; trehalose catabolism
Parent terms: is a trehalose metabolic process; is a disaccharide catabolic process
Aspect: biological process
Evidence codes: IBA biological aspect of ancestor; IEA electronic annotation; ISO sequence orthology; ISS sequence or structural similarity

Genes annotated directly (1):
- Treh (trehalase (brush-border membrane glycoprotein)): involved in, ISS; IBA; IEA; ISO
